# histone H3K23 ubiquitin ligase activity

Organism: Gallus gallus
Source: Gene Ontology annotations
Aspect: molecular function
Evidence codes: IEA electronic annotation

Catalysis of the transfer of a ubiquitin molecule to histone 3 at the lysine-23 residue.

Genes annotated directly (1):
- UHRF1 (ubiquitin like with PHD and ring finger domains 1): enables, IEA

Identifier: GO:0140234
Parent terms: is a histone H3 ubiquitin ligase activity
